# nuclear membrane protein complex

Organism: Drosophila melanogaster
Source: Gene Ontology annotations
Aspect: cellular component
Evidence codes: IGI genetic interaction

Any protein complex that is part of the nuclear membrane.

Genes annotated directly (2):
- TORIP (Torsin interacting protein): part of, IGI with Torsin PMID:34313336
- Torsin (torsin): part of, IGI with TORIP PMID:34313336

Further genes annotated to more specific terms (3):
koi, Msp300, spag4

Identifier: GO:0106083
Parent terms: is a membrane protein complex; is a nuclear protein-containing complex; part of nuclear envelope
Child terms with annotated genes: nuclear membrane microtubule tethering complex (3)
